posterior polymorphous corneal dystrophy 2
Homo sapiens, Alliance of Genome Resources disease annotations

A posterior polymorphous corneal dystrophy that has material basis in heterozygous mutation in the COL8A2 gene on chromosome 1p34.3.

Identifier: DOID:0110856
Synonyms: PPCD2
Parent terms: is a autosomal dominant disease; is a posterior polymorphous corneal dystrophy
Evidence codes: IAGP association of genotype and phenotype

Associated genes (1):
- COL8A2 (collagen type VIII alpha 2 chain): implicated, IAGP
